Organism: Homo sapiens
Source: Harmonizome dataset Pathway Commons Protein-Protein Interactions
Set type: interacting protein
Association: protein-protein associations from low-throughput or high-throughput protein-protein interaction data
Measurement: association by data aggregation

Genes (1):
SMAD4

Set: DLX1
distal-less homeobox 1. This gene encodes a member of a homeobox transcription factor gene family similiar to the Drosophila distal-less gene. The encoded protein is localized to the nucleus where it may function as a transcriptional regulator of signals from multiple TGF-{beta} superfamily members. The encoded protein may play a role in the control of craniofacial patterning and the differentiation and survival of inhibitory neurons in the forebrain. This gene is located in a tail-to-tail configuration with another member of the family on the long arm of chromosome 2. Alternatively spliced transcript variants encoding different isoforms have been described. [provided by RefSeq, Jul 2008] (NCBI Entrez Gene Database, 1745)
Link: http://www.ncbi.nlm.nih.gov/gene/1745
